# PMC1327682__F3

Organism: Homo sapiens
Source: Harmonizome dataset PFOCR Pathway Figure Associations 2024
Set type: pathway
Association: protein-pathway associations extracted from figures in published literature
Measurement: association by literature curation

Schematic overview of the Saccharomyces cerevisiae central carbon metabolism (Pathway Figure Optical Character Recognition, )

Genes (7):
- ACO1 (aconitase 1)
- C3 (complement C3)
- CIT (citron rho-interacting serine/threonine kinase)
- ENO1 (enolase 1)
- ENO2 (enolase 2)
- GPD2 (glycerol-3-phosphate dehydrogenase 2)
- MAL (mal, T cell differentiation protein (MAL blood group))

Study: PMC1327682
Link: https://pfocr.wikipathways.org/figures/PMC1327682__F3.html
